# increased femoral compact bone area

Organism: Mus musculus
Source: Mouse Genome Informatics, Mammalian Phenotype annotations of single-gene genotypes

increase in the total amount of cross-sectional area of compact bone tissue in the femur

Genes whose perturbation gives this phenotype (2):
- Cav1 (caveolin 1, caveolae protein): Cav1<tm1Mls>/Cav1<tm1Mls> PMID:17550335
- Tnfsf11 (tumor necrosis factor (ligand) superfamily, member 11): Tnfsf11<tm1(TNFSF11)Kost>/Tnfsf11<tm1(TNFSF11)Kost> PMID:19016581

Identifier: MP:0021183
Synonyms: increased compact bone area of femur; increased compact bone cross-sectional area of femur
Parent terms: is a abnormal femur morphology; is a increased compact bone area
